Gene list: regulation of oxidative phosphorylation
Species: Homo sapiens
Database: Harmonizome dataset GO Biological Process Annotations 2025
Description: Any process that modulates the frequency, rate or extent of the chemical reactions and pathways resulting in the phosphorylation of ADP to ATP that accompanies the oxidation of a metabolite through the operation of the respiratory chain. Oxidation of compounds establishes a proton gradient across the membrane, providing the energy for ATP synthesis. (Gene Ontology, GO_0002082)
Link: http://amigo.geneontology.org/amigo/term/GO:0002082
Set type: biological process
Association: gene-biological process associations from curated gene annotations
Measurement: association by literature curation

Genes (16):
MLDHR, MLXIPL, ACTN3, VCP, SLC25A33, SIRT3, TEFM, PINK1, AK4, SHMT2, UQCC2, ABCD1, MACROH2A1, ATP7A, PPIF, NUPR1
